GO term: spermidine binding
Species: Canis lupus familiaris
Database: Gene Ontology annotations
Description: Binding to spermidine, N-(3-aminopropyl)-1,4-diaminobutane.
Identifier: GO:0019809
Parent terms: is a polyamine binding; is a cation binding
Aspect: molecular function
Evidence codes: IBA biological aspect of ancestor; IEA electronic annotation

Genes annotated directly (2):
- SAT1 (spermidine/spermine N1-acetyltransferase 1): enables, IBA; IEA
- SATL1 (spermidine/spermine N1-acetyl transferase like 1): enables, IEA
